Organism: Danio rerio
Source: Alliance of Genome Resources curated wild-type expression (part 1 of 2)
Aspect: zebrafish anatomy

Genes expressed here (479):
- adamts10: (Adult, RNA in situ) PMID:36148008
- adarb1a: (Larval:Protruding-mouth, RNA in situ) PMID:24818983
- adcyap1a: (Adult, immunohistochemistry) PMID:19235874
- agrn: (Hatching:Long-pec, RNA in situ) PMID:21308976; (Hatching:Long-pec, RNA in situ) PMID:18327763
- ahi1: (Pharyngula:Prim-25, RNA in situ) PMID:18785627; (Larval:Day 5, RNA in situ) PMID:18785627; 1 more
- als2a: (Larval:Day 4, RNA in situ) PMID:30165106
- als2b: (Larval:Day 4, RNA in situ) PMID:30165106
- anos1a: (Hatching:Long-pec, RNA in situ); (Hatching:Long-pec, RNA in situ) PMID:21756345; 1 more
- apc: (Hatching:Long-pec, RNA in situ) PMID:19292673
- apoeb: (Adult, RNA in situ) PMID:28192065; (Larval:Day 4, RNA in situ) PMID:9238027; 1 more
- ar: (Larval:Day 5, RNA in situ) PMID:18816841
- arhgap1: (Larval:Day 5, RNA in situ); (Hatching:Long-pec, RNA in situ); 1 more
- arhgef2a: (Pharyngula:High-pec, RNA in situ); (Hatching:Long-pec, RNA in situ)
- arl6ip1: (Larval:Day 4, RNA in situ) PMID:19097054
- asic1a: (Larval:Day 4, immunohistochemistry) PMID:25446097; (Larval:Day 5, immunohistochemistry) PMID:25446097
- asic2: (Adult, RNA in situ) PMID:25585988; (Adult, immunohistochemistry) PMID:25585988
- atp1b3a: (Larval:Protruding-mouth, RNA in situ) PMID:8951667
- atp6v1h: (Hatching:Long-pec, RNA in situ); (Pharyngula:High-pec, RNA in situ)
- barhl2: (Pharyngula:High-pec, RNA in situ) PMID:22103894; (Hatching:Pec-fin, RNA in situ) PMID:22103894; 4 more
- bdnf: (Larval:Day 4, RNA in situ) PMID:9641529
- bhlhe22: (Larval:Protruding-mouth, RNA in situ) PMID:21688347
- bhlhe23: (Larval:Day 5, RNA in situ); (Hatching:Long-pec, RNA in situ); 1 more
- bnc2: (Larval:Days 21-29, RNA in situ) PMID:19956727
- cabp1a: (Larval:Day 5, RNA in situ)
- cabp1b: (Larval:Day 4, RNA in situ) PMID:23341937
- cabp2a: (Larval:Day 5, RNA in situ) PMID:23341937
- cabp5b: (Larval:Day 5, RNA in situ); (Larval:Day 5, RNA in situ) PMID:23341937
- cacna1fb: (Larval:Protruding-mouth, RNA in situ) PMID:24419318
- cacna1ha: (Hatching:Pec-fin, RNA in situ) PMID:16603149
- cacna2d4a (calcium voltage-gated channel auxiliary subunit alpha2delta 4a): (Adult, RNA in situ) PMID:31834350; (Larval:Protruding-mouth, RNA in situ) PMID:31834350
- cacna2d4b: (Larval:Protruding-mouth, RNA in situ) PMID:31834350; (Adult, RNA in situ) PMID:31834350
- cacnb2b (calcium voltage-gated channel auxiliary subunit beta 2b): (Larval:Day 4, RNA in situ) PMID:19035348; (Pharyngula:High-pec, RNA in situ); 2 more
- cacnb3a: (Larval:Day 4, RNA in situ) PMID:19035348
- cacnb4a: (Larval:Day 4, RNA in situ) PMID:19035348
- cacnb4b: (Larval:Day 4, RNA in situ) PMID:19035348
- cadm1a: (Larval:Day 5, RNA in situ) PMID:18095341; (Hatching:Long-pec, RNA in situ) PMID:18095341; 1 more
- cadm1b: (Adult, RNA in situ) PMID:18095341; (Larval:Day 5, RNA in situ) PMID:18095341
- cadm2a: (Adult, RNA in situ) PMID:18095341; (Larval:Day 5, RNA in situ) PMID:18095341; 1 more
- cadm2b: (Larval:Day 5, RNA in situ) PMID:18095341; (Adult, RNA in situ) PMID:18095341
- cadm3: (Larval:Protruding-mouth, immunohistochemistry) PMID:21456004; (Adult, RNA in situ) PMID:18095341; 2 more
- cadm4: (Hatching:Long-pec, RNA in situ) PMID:18095341; (Adult, RNA in situ) PMID:18095341; 1 more
- calb2a: (Hatching:Long-pec, RNA in situ) PMID:19210963; (Larval:Protruding-mouth, RNA in situ) PMID:19210963; 1 more
- calb2b: (Larval:Protruding-mouth, RNA in situ) PMID:28396290; (Larval:Protruding-mouth, RNA in situ) PMID:19210963
- camk2n2b: (Pharyngula:High-pec, RNA in situ); (Larval:Day 5, RNA in situ); 1 more
- camkvb: (Larval:Day 5, RNA in situ); (Hatching:Long-pec, RNA in situ); 2 more
- ccdc85al: (Pharyngula:High-pec, RNA in situ); (Hatching:Long-pec, RNA in situ)
- ccnjl: (Pharyngula:High-pec, RNA in situ); (Hatching:Long-pec, RNA in situ)
- cdh1: (Hatching:Long-pec, RT-PCR) PMID:16774849; (Hatching:Pec-fin, RT-PCR) PMID:16774849
- cdh10a (cadherin 10, type 2a (T2-cadherin)): (Hatching:Long-pec, RNA in situ) PMID:16488669
- cdh2: (Adult, RNA in situ) PMID:12020083
- cdh23: (Larval:Day 4, RNA in situ) PMID:22977299; (Juvenile:Days 30-44, RNA in situ) PMID:22977299
- cdh6: (Hatching:Long-pec, RNA in situ) PMID:18506771; (Larval:Protruding-mouth, RNA in situ) PMID:18506771
- cdipt: (Adult, immunohistochemistry) PMID:21722635
- cdk5r1b: (Hatching:Long-pec, RNA in situ) PMID:24115595; (Hatching:Pec-fin, RNA in situ) PMID:24115595; 1 more
- celsr1b: (Larval:Protruding-mouth, RNA in situ) PMID:35213071
- celsr2: (Hatching:Long-pec, RNA in situ) PMID:35213071; (Larval:Protruding-mouth, RNA in situ) PMID:35213071
- celsr3: (Larval:Protruding-mouth, RNA in situ) PMID:35213071; (Hatching:Long-pec, RNA in situ) PMID:35213071
- cep290: (Larval:Day 5, RNA in situ) PMID:21257638
- cerkl: (Larval:Day 4, immunohistochemistry) PMID:24735978; (Larval:Protruding-mouth, RNA in situ) PMID:23671706
- chd7: (Larval:Protruding-mouth, immunohistochemistry) PMID:36343670; (Larval:Day 4, immunohistochemistry) PMID:36343670; 1 more
- chmp2ba (charged multivesicular body protein 2Ba): (Larval:Day 4, RNA in situ) PMID:30165106
- chmp2bb: (Larval:Protruding-mouth, RNA in situ) PMID:30165106; (Larval:Day 4, RNA in situ) PMID:30165106
- chst1 (carbohydrate sulfotransferase 1): (Hatching:Long-pec, RNA in situ); (Pharyngula:High-pec, RNA in situ)
- ckmt1: (Hatching:Long-pec, RNA in situ) PMID:21756345
- clrn1: (Larval:Protruding-mouth, immunohistochemistry) PMID:24045267; (Adult, RNA in situ) PMID:24045267; 4 more
- cntn1a: (Larval:Day 5, RNA in situ) PMID:17425960
- comta: (Adult, RNA in situ) PMID:28844929
- crb2a: (Larval:Days 7-13, RNA in situ) PMID:17092952; (Adult, RNA in situ) PMID:17092952; 1 more
- creb1a: (Adult, immunohistochemistry) PMID:17531969
- crhb: (Larval:Day 4, RNA in situ) PMID:17912740; (Hatching:Long-pec, RNA in situ) PMID:17912740; 1 more
- crx: (Larval:Protruding-mouth, RNA in situ) PMID:25557621; (Larval:Protruding-mouth, RNA in situ) PMID:15918170; 10 more
- cry1a: (Larval:Day 5, RNA in situ) PMID:25601102
- cry1b: (Larval:Day 5, RNA in situ) PMID:25601102
- cry2 (cryptochrome circadian regulator 2): (Larval:Day 5, RNA in situ) PMID:25601102; (Larval:Day 5, RNA in situ) PMID:21232144
- cry3a: (Larval:Day 5, RNA in situ) PMID:25601102
- cry3b (cryptochrome circadian regulator 3b): (Larval:Day 5, RNA in situ) PMID:25601102
- cry4 (cryptochrome circadian regulator 4): (Larval:Day 5, RNA in situ) PMID:25601102
- cry5: (Larval:Day 5, RNA in situ) PMID:25601102
- ctbp2a: (Hatching:Long-pec, RNA in situ) PMID:21756345
- cyfip2: (Larval:Protruding-mouth, RNA in situ) PMID:20537992
- cyp26a1 (cytochrome P450 family 26 subfamily A member 1): (Larval:Days 14-20, RNA in situ) PMID:24040125; (Pharyngula:High-pec, RNA in situ); 1 more
- cyp26c1: (Larval:Days 14-20, RNA in situ) PMID:24040125
- cyria: (Larval:Protruding-mouth, RNA in situ) PMID:16603149
- dctn1a: (Larval:Protruding-mouth, RNA in situ) PMID:18805097
- dctn1b: (Larval:Protruding-mouth, RNA in situ) PMID:30165106; (Hatching:Long-pec, RNA in situ) PMID:30165106; 1 more
- ddb1: (Larval:Protruding-mouth, RNA in situ) PMID:26225764; (Hatching:Long-pec, RNA in situ) PMID:26225764
- dio2: (Larval:Protruding-mouth, RNA in situ) PMID:26802877
- dio3b: (Larval:Protruding-mouth, RNA in situ) PMID:26802877
- diras1a: (Larval:Protruding-mouth, RNA in situ) PMID:26635085; (Larval:Day 5, RNA in situ)
- dkk1a: (Adult, RNA in situ) PMID:21911394
- dlg1a: (Larval:Day 5, RNA in situ)
- dmbx1a: (Larval:Protruding-mouth, RNA in situ) PMID:20860823; (Larval:Day 4, RNA in situ) PMID:20860823
- dmbx1b: (Larval:Day 4, RNA in situ) PMID:20860823
- dmxl2: (Larval:Protruding-mouth, RNA in situ) PMID:22875945
- dnmt3aa: (Larval:Protruding-mouth, RNA in situ) PMID:24123478; (Hatching:Long-pec, RNA in situ) PMID:24123478
- dnmt3ab: (Larval:Protruding-mouth, RNA in situ) PMID:24123478; (Hatching:Long-pec, RNA in situ) PMID:24123478
- dpt: (Adult, RNA in situ) PMID:23266816
- dpysl5a: (Pharyngula:High-pec, RNA in situ); (Hatching:Long-pec, RNA in situ)
- drd1b (dopamine receptor D1b): (Adult, RNA in situ) PMID:17393486; (Larval:Day 5, RNA in situ) PMID:17393486
- dre-mir-183: (Larval:Day 5, RNA in situ) PMID:17711588
- dre-mir-96: (Larval:Day 5, RNA in situ) PMID:17711588
- dscama: (Larval:Day 4, RNA in situ) PMID:30078982; (Hatching:Long-pec, RNA in situ) PMID:30078982; 1 more
- dscamb: (Hatching:Long-pec, RNA in situ) PMID:30078982; (Larval:Days 14-20, RNA in situ) PMID:29422031; 4 more
- dscaml1 (DS cell adhesion molecule like 1): (Larval:Day 4, RNA in situ) PMID:30078982; (Larval:Protruding-mouth, RNA in situ) PMID:30078982; 1 more
- dtnbp1a: (Hatching:Long-pec, RNA in situ); (Pharyngula:High-pec, RNA in situ)
- efna1b: (Pharyngula:High-pec, RNA in situ); (Hatching:Long-pec, RNA in situ); 1 more
- egr1: (Larval:Day 5, RNA in situ) PMID:23405257
- elovl2: (Larval:Days 7-13, RNA in situ) PMID:33276584; (Adult, RNA in situ) PMID:33276584
- enc3: (Pharyngula:High-pec, RNA in situ); (Hatching:Long-pec, RNA in situ)
- epb41l3a (erythrocyte membrane protein band 4.1 like 3a): (Pharyngula:High-pec, RNA in situ); (Hatching:Long-pec, RNA in situ)
- epb41l5: (Adult, RNA in situ) PMID:17092952; (Larval:Days 7-13, RNA in situ) PMID:17092952
- erbb4a: (Larval:Day 4, RNA in situ) PMID:30165106; (Hatching:Long-pec, RNA in situ) PMID:30165106; 1 more
- erbb4b: (Hatching:Long-pec, RNA in situ) PMID:30165106; (Larval:Protruding-mouth, RNA in situ) PMID:30165106; 1 more
- esrrd: (Pharyngula:High-pec, RNA in situ); (Hatching:Long-pec, RNA in situ); 1 more
- esrrga: (Pharyngula:High-pec, RNA in situ); (Hatching:Long-pec, RNA in situ); 2 more
- ewsr1a: (Hatching:Long-pec, RNA in situ) PMID:30165106; (Larval:Protruding-mouth, RNA in situ) PMID:30165106; 1 more
- ewsr1b (EWS RNA-binding protein 1b): (Larval:Protruding-mouth, RNA in situ) PMID:30165106
- eys: (Larval:Day 4, immunohistochemistry) PMID:33514863
- fbxw11b: (Larval:Day 4, RNA in situ) PMID:31402090
- fgfr3: (Larval:Days 21-29, RNA in situ) PMID:29630949
- fig4a: (Larval:Day 4, RNA in situ) PMID:30165106; (Larval:Protruding-mouth, RNA in situ) PMID:30165106
- flot1a: (Larval:Day 5, RNA in situ) PMID:15690489
- foxc1a: (Adult, RNA in situ) PMID:25692557
- foxo4: (Larval:Day 4, RNA in situ) PMID:28154937; (Larval:Protruding-mouth, RNA in situ) PMID:28154937
- foxo6a: (Larval:Protruding-mouth, RNA in situ) PMID:28154937; (Larval:Day 4, RNA in situ) PMID:28154937
- foxo6b: (Larval:Protruding-mouth, RNA in situ) PMID:28154937; (Larval:Day 4, RNA in situ) PMID:28154937
- foxp2: (Larval:Protruding-mouth, RNA in situ) PMID:34650032
- fus: (Larval:Day 4, RNA in situ) PMID:30165106; (Larval:Protruding-mouth, RNA in situ) PMID:30165106; 1 more
- gdnfa: (Adult, RNA in situ) PMID:18006155
- gfap: (Larval:Protruding-mouth, RNA in situ) PMID:37227126
- gja10b (gap junction protein alpha 10 b): (Adult, immunohistochemistry) PMID:30048782; (Larval:Days 7-13, immunohistochemistry) PMID:17299759; 3 more
- gja8a: (Adult, immunohistochemistry) PMID:27402207; (Adult, RNA in situ) PMID:27402207
- gja9a: (Larval:Days 7-13, immunohistochemistry) PMID:17299759; (Larval:Days 14-20, immunohistochemistry) PMID:17299759; 1 more
- gja9b: (Adult, immunohistochemistry) PMID:21811399
- glra4b: (Hatching:Long-pec, RNA in situ) PMID:21756345
- gnao1a: (Adult, RNA in situ) PMID:22523578; (Larval:Day 5, RNA in situ) PMID:22523578
- gnao1b: (Adult, RNA in situ) PMID:22523578; (Hatching:Long-pec, RNA in situ); 4 more
- gnrhr4: (Adult, RNA in situ) PMID:28400274
- gpia: (Pharyngula:High-pec, RNA in situ); (Larval:Day 5, RNA in situ); 1 more
- gpm6aa: (Larval:Days 21-29, RNA in situ) PMID:16289898
- gpm6ab: (Larval:Days 21-29, RNA in situ) PMID:16289898
- gpm6ba (glycoprotein M6Ba): (Larval:Days 21-29, RNA in situ) PMID:16289898
- gpm6bb (glycoprotein M6Bb): (Larval:Days 21-29, RNA in situ) PMID:16289898
- gria1a: (Larval:Protruding-mouth, RNA in situ) PMID:18224707
- gria1b: (Larval:Protruding-mouth, RNA in situ) PMID:18224707
- gria2a: (Larval:Protruding-mouth, RNA in situ) PMID:18224707
- gria2b: (Larval:Protruding-mouth, RNA in situ) PMID:18224707
- gria3a: (Larval:Protruding-mouth, RNA in situ) PMID:18224707
- gria3b: (Larval:Protruding-mouth, RNA in situ) PMID:18224707
- gria4a (glutamate ionotropic receptor AMPA type subunit 4a): (Larval:Protruding-mouth, RNA in situ) PMID:18224707
- gria4b: (Larval:Protruding-mouth, RNA in situ) PMID:18224707
- grm1a: (Larval:Day 5, RNA in situ) PMID:23047810; (Adult, RNA in situ) PMID:23047810; 1 more
- grm1b: (Adult, RNA in situ) PMID:23047810
- grm2a: (Larval:Protruding-mouth, RNA in situ) PMID:23047810; (Larval:Day 5, RNA in situ) PMID:23047810
- grm3: (Larval:Day 5, RNA in situ) PMID:23047810; (Larval:Protruding-mouth, RNA in situ) PMID:23047810
- grm4: (Larval:Day 5, RNA in situ) PMID:23047810; (Larval:Protruding-mouth, RNA in situ) PMID:23047810
- grm5a: (Adult, RNA in situ) PMID:23047810
- grm5b: (Adult, RNA in situ) PMID:23047810; (Larval:Protruding-mouth, RNA in situ) PMID:23047810
- grm6a (glutamate metabotropic receptor 6a): (Adult, RNA in situ) PMID:22523578; (Larval:Day 5, RNA in situ) PMID:22523578; 2 more
- grm6b: (Adult, RNA in situ) PMID:39475940; (Adult, immunohistochemistry) PMID:22523578; 5 more
- grm7p: (Larval:Day 5, RNA in situ) PMID:23047810; (Larval:Protruding-mouth, RNA in situ) PMID:23047810
- grm8a: (Larval:Day 5, RNA in situ) PMID:23047810; (Larval:Protruding-mouth, RNA in situ) PMID:23047810; 1 more
- grm8b: (Larval:Day 5, RNA in situ) PMID:23047810; (Larval:Protruding-mouth, RNA in situ) PMID:35769333; 1 more
- hnrnpa1a: (Larval:Day 4, RNA in situ) PMID:30165106; (Hatching:Long-pec, RNA in situ) PMID:30165106; 1 more
- hprt1l: (Larval:Day 5, RNA in situ)
- hspd1: (Pharyngula:High-pec, RNA in situ); (Hatching:Long-pec, RNA in situ)
- id2a (inhibitor of DNA binding 2a): (Hatching:Long-pec, RNA in situ) PMID:23111152; (Hatching:Long-pec, RNA in situ) PMID:16252281
- id3: (Pharyngula:High-pec, RNA in situ); (Hatching:Long-pec, RNA in situ)
- igdcc3: (Hatching:Long-pec, RNA in situ); (Pharyngula:High-pec, RNA in situ)
- igf2bp1: (Larval:Protruding-mouth, RNA in situ) PMID:26325373
- igsf21a: (Larval:Day 5, RNA in situ)
- im:7136112: (Hatching:Long-pec, RNA in situ); (Pharyngula:High-pec, RNA in situ)
- im:7149347: (Larval:Day 5, RNA in situ)
- im:7155004: (Pharyngula:High-pec, RNA in situ); (Hatching:Long-pec, RNA in situ)
- im:7156792: (Hatching:Long-pec, RNA in situ); (Pharyngula:High-pec, RNA in situ)
- im:7158514: (Hatching:Long-pec, RNA in situ); (Pharyngula:High-pec, RNA in situ)
- inaa: (Larval:Protruding-mouth, immunohistochemistry) PMID:27159642; (Larval:Day 5, immunohistochemistry) PMID:27159642; 2 more
- inpp5kb: (Larval:Day 5, RNA in situ) PMID:37184573
- irbpl (interphotoreceptor retinoid-binding protein like): (Larval:Day 6, RNA in situ) PMID:17200656; (Larval:Protruding-mouth, RNA in situ) PMID:17200656; 2 more
- irx7: (Pharyngula:Prim-15, RNA in situ); (Hatching:Long-pec, RNA in situ) PMID:21756345; 4 more
- isl1a: (Adult, immunohistochemistry) PMID:18000816; (Pharyngula:High-pec, RNA in situ); 6 more
- islr2: (Larval:Day 5, RNA in situ)
- junba: (Pharyngula:High-pec, RNA in situ); (Hatching:Long-pec, RNA in situ); 1 more
- katnal1: (Pharyngula:High-pec, RNA in situ); (Hatching:Long-pec, RNA in situ)
- kcnj10a: (Larval:Day 5, RNA in situ) PMID:23471908
- kcnq5a: (Adult, RNA in situ) PMID:36737489
- kcnq5b: (Adult, RNA in situ) PMID:36737489
- kctd15a: (Pharyngula:High-pec, RNA in situ); (Hatching:Long-pec, RNA in situ) PMID:22348293; 1 more
- kif5aa: (Pharyngula:High-pec, RNA in situ); (Hatching:Long-pec, RNA in situ); 2 more
- kif5ab: (Larval:Day 4, RNA in situ) PMID:23684767
- kif5ba (kinesin family member 5B, a): (Larval:Day 4, RNA in situ) PMID:23684767
- kif5bb: (Larval:Day 4, RNA in situ) PMID:23684767
- kif5c: (Larval:Day 4, RNA in situ) PMID:23684767
- lama2 (laminin subunit alpha 2): (Adult, RNA in situ) PMID:36737489
- lhx9: (Hatching:Pec-fin, RNA in situ) PMID:33579692; (Larval:Protruding-mouth, RNA in situ) PMID:33579692; 1 more
- lin7a: (Larval:Day 4, RNA in situ) PMID:16109407
- lin7b: (Larval:Day 4, RNA in situ) PMID:16109407
- lin7c (lin-7 cell polarity scaffold C): (Larval:Day 4, RNA in situ) PMID:16109407
- lingo1a: (Larval:Day 5, RNA in situ)
- lmbr1l: (Hatching:Long-pec, RNA in situ); (Pharyngula:High-pec, RNA in situ); 1 more
- lratd1: (Pharyngula:High-pec, RNA in situ); (Hatching:Long-pec, RNA in situ)
- lrrc24: (Hatching:Long-pec, RNA in situ); (Pharyngula:High-pec, RNA in situ)
- lrrc38a: (Hatching:Long-pec, RNA in situ); (Larval:Day 5, RNA in situ); 1 more
- lrrc4ca: (Adult, RNA in situ) PMID:36737489
- lrrc4cb: (Adult, RNA in situ) PMID:36737489
- lrrtm1: (Larval:Day 5, RNA in situ)
- lrrtm2: (Larval:Day 5, RNA in situ)
- mab21l2: (Hatching:Long-pec, RNA in situ) PMID:25719200; (Larval:Protruding-mouth, RNA in situ) PMID:21360786; 1 more
- mapk1: (Larval:Day 5, RNA in situ)
- mapta: (Larval:Day 4, RNA in situ) PMID:30165106; (Larval:Protruding-mouth, RNA in situ) PMID:30165106; 1 more
- matr3l1.2: (Larval:Day 4, RNA in situ) PMID:30165106; (Hatching:Long-pec, RNA in situ) PMID:30165106; 1 more
- mb: (Larval:Day 5, RNA in situ) PMID:19378255
- mdka: (Larval:Day 4, RNA in situ) PMID:19263476; (Hatching:Long-pec, RNA in situ) PMID:19263476; 2 more
- mdkb: (Larval:Protruding-mouth, RNA in situ) PMID:19263476; (Larval:Day 5, RNA in situ) PMID:19263476; 1 more
- meis1b (Meis homeobox 1 b): (Pharyngula:High-pec, RNA in situ); (Larval:Day 4, RNA in situ) PMID:18216175; 1 more
- meis2a: (Larval:Day 4, RNA in situ) PMID:18216175
- meis2b: (Larval:Day 4, RNA in situ) PMID:18216175
- mir9-5 (microRNA 9-5): (Larval:Protruding-mouth, RNA in situ) PMID:29518216; (Juvenile:Days 45-89, RNA in situ) PMID:29518216
- mmp14a (matrix metallopeptidase 14a (membrane-inserted)): (Larval:Protruding-mouth, RNA in situ) PMID:23326364
- myo7aa: (Larval:Day 5, RNA in situ) PMID:24698764
- ncam1b: (Pharyngula:High-pec, RNA in situ); (Hatching:Long-pec, RNA in situ)
- ncor2: (Larval:Day 5, RNA in situ)
- ndel1a: (Larval:Protruding-mouth, RNA in situ) PMID:17482883
- ndrg4: (Larval:Day 5, RNA in situ)
- necab1 (N-terminal EF-hand calcium binding protein 1): (Larval:Protruding-mouth, RNA in situ) PMID:19035353
- nectin1a: (Larval:Day 5, RNA in situ) PMID:19097185; (Larval:Days 14-20, RNA in situ) PMID:19097185; 1 more
- nectin1b: (Larval:Day 5, RNA in situ) PMID:19097185; (Larval:Protruding-mouth, RNA in situ) PMID:19097185; 2 more
- negr1: (Larval:Day 5, RNA in situ) PMID:38540422
- neurod1: (Hatching:Pec-fin, RNA in situ) PMID:17206615; (Larval:Day 4, RNA in situ) PMID:17206615; 10 more
- neurod4: (Hatching:Long-pec, RNA in situ) PMID:20943708
- neurog1: (Hatching:Pec-fin, RNA in situ) PMID:16603149
- nfasca: (Pharyngula:High-pec, RNA in situ); (Hatching:Long-pec, RNA in situ)
- nfil3-6: (Larval:Day 5, RNA in situ)
- ngb: (Adult, immunohistochemistry) PMID:23481873
- ngfrb: (Adult, RNA in situ) PMID:35330834
- nptnb: (Larval:Day 5, RNA in situ)
- nr1d1: (Larval:Day 5, RNA in situ); (Larval:Protruding-mouth, RNA in situ)

Structure: retinal inner nuclear layer
Retinal layer that contains the interneurons, the horizontal, bipolar and amacrine cells.
Identifier: ZFA:0000119
Synonyms: inner nuclear layer; intermediate cell layer
Parent terms: is a anatomical entity; is a portion of tissue; part of retinal neural layer
Child terms with annotated genes: bipolar neuron (38); amacrine cell (91); Muller cell (33); horizontal cell (23)
